Organism: Homo sapiens
Source: CellMarker 2.0
Tissue: Brain
Condition: Glioblastoma

Marker genes (4):
- CXCR2 (C-X-C motif chemokine receptor 2): experiment (PMID 34228647)
- IL1R2 (interleukin 1 receptor type 2): experiment (PMID 34228647)
- FCGR3B (Fc gamma receptor IIIb): experiment (PMID 32923142)
- FPR2 (formyl peptide receptor 2): experiment (PMID 34228647)

Cell type: Neutrophil, Brain, Glioblastoma
Cell Ontology: CL:0000775
Papers: Inflammation and lymphocyte infiltration are associated with shorter survival in patients with high-grade glioma. Oncoimmunology 2020 (PMID 32923142) | Key molecular alterations in endothelial cells in human glioblastoma uncovered through single-cell RNA sequencing. JCI insight 2021 (PMID 34228647)
